hyperthyroidism
Drosophila melanogaster, Alliance of Genome Resources disease annotations

A thyroid gland disease that involves an over production of thyroid hormone.

Identifier: DOID:7998
Synonyms: hyperthyroid; overactive thyroid; primary hyperthyroidism
Parent terms: is a thyroid gland disease
Child terms with annotated genes: nonautoimmune hyperthyroidism (1); familial gestational hyperthyroidism (1); Graves' disease (19); thyrotoxicosis (1)
Evidence codes: IEA electronic annotation

Associated genes (31):
- AnxB10 (Annexin B10): marker via orthology, IEA based on Anxa5 (Rno)
- AnxB11 (Annexin B11): marker via orthology, IEA based on Anxa5 (Rno)
- AnxB9 (Annexin B9): marker via orthology, IEA based on Anxa5 (Rno)
- Cat (Catalase): marker via orthology, IEA based on Cat (Rno)
- CatB (Catalase B): marker via orthology, IEA based on Cat (Rno)
- CG14740 (uncharacterized protein): implicated via orthology, IEA based on Cs (Rno)
- CG43366 (uncharacterized protein): marker via orthology, IEA based on Serpina7 (Rno)
- CG7560 (uncharacterized protein): marker via orthology, IEA based on Mthfr (Rno)
- CG8888 (uncharacterized protein): marker via orthology, IEA based on Bdh1 (Rno)
- CtsL1 (Cathepsin L1): marker via orthology, IEA based on Ctsl (Rno)
- CtsL4 (Cathepsin L4): marker via orthology, IEA based on Ctsl (Rno)
- Dcp-1 (Death caspase-1): marker via orthology, IEA based on Casp3 (Rno)
- Decay (Death executioner caspase related to Apopain/Yama): marker via orthology, IEA based on Casp3 (Rno)
- Drice (Death related ICE-like caspase): marker via orthology, IEA based on Casp3 (Rno)
- Eip75B (Ecdysone-induced protein 75B): marker via orthology, IEA based on Nr1d1 (Rno)
- glob1 (globin 1): marker via orthology, IEA based on Mb (Rno)
- Ho (Heme oxygenase): marker via orthology, IEA based on Hmox1 (Rno)
- InR (Insulin-like receptor): marker via orthology, IEA based on Igf1r (Rno)
- kdn (knockdown): implicated via orthology, IEA based on Cs (Rno)
- Lgr1 (Leucine-rich repeat-containing G protein-coupled receptor 1): implicated via orthology, IEA based on tshr (Dre)
- Lkb1 (Lkb1 kinase): marker via orthology, IEA based on Stk11 (Rno)
- Mcm7 (Minichromosome maintenance 7): marker via orthology, IEA based on Mcm7 (Rno)
- Mo25 (Mo25): marker via orthology, IEA based on Cab39 (Rno)
- Sod1 (Superoxide dismutase 1): implicated via orthology, IEA based on Sod1 (Rno)
- Sod3 (Superoxide dismutase 3): implicated via orthology, IEA based on Sod1 (Rno)
- Spn28Dc (Serpin 28Dc): marker via orthology, IEA based on SERPINE1 (Hsa)
- Spn85F (Serpin 85F): marker via orthology, IEA based on Serpina7 (Rno)
- srl (spargel): marker via orthology, IEA based on Ppargc1a (Rno)
- Ugt302K1 (UDP-glycosyltransferase family 302 member K1): marker via orthology, IEA based on Ugt1a1 (Rno)
- Ugt49B1 (UDP-glycosyltransferase family 49 member B1): marker via orthology, IEA based on Ugt1a1 (Rno)
- Ugt49B2 (UDP-glycosyltransferase family 49 member B2): marker via orthology, IEA based on Ugt1a1 (Rno)

Further genes annotated to more specific terms (14):
unc-104, Ogg1, Octbeta3R, Octbeta2R, CAH3, spo, CAH1, mt:Cyt-b, spok, DPCoAC, p53, mys, Fkbp12, Hr96
